Organism: Saccharomyces cerevisiae
Source: YeastEnrichr library GO Biological Process 2018
Set type: genes annotated to a Gene Ontology biological process

Genes (26):
SNC1, SEC9, CDC48, UFE1, PEP7, TLG2, PEP12, VTI1, SED5, SNC2, SYN8, SEC4, SEC22, SEY1, SSO1, NYV1, GOS1, BOS1, SFT1, TLG1, SPO20, SSO2, YKT6, BET1, VAM3,
VAM7

Gene list: organelle membrane fusion (GO:0090174)
